Transcription factor: NPAS2 (neuronal PAS domain protein 2)
Species: Homo sapiens
Database: ChEA3 tissue library, colon
Content: genes co-expressed with the factor in samples of this tissue

Co-expressed genes (299):
RNF103, TRAK1, NHSL3, MICAL2, MYO7B, PCDH1, CAPN5, NOL4L, DAB2IP, SLC9A1, SLC22A23, KIAA1217, MGLL, NR1I2, PTPN21, PLA2G4F, INF2, PLCD3, ZFYVE28, MAST2, CAPN2, SNX33, PLEKHA7, CGN, COBL,
ADCY6, CTNND1, SNX9, KIAA1671, DNM2, PDE8A, TJP3, SEMA4G, ABCC3, PLEKHA6, CDKN2B, MGAT4B, SRC, MTMR11, RP11-568K15.1, NCOA6, USP54, CAMK2N1, SHROOM1, CARD10, HNF4A, TPCN1, KIF13B, MICAL3, RP11-419C5.2,
TGOLN2, UBE3B, GALNT7, RAPGEFL1, BAIAP2L1, LHFPL2, MYORG, MYH14, VIPR1, PAPSS2, MINK1, PTK6, BRPF3, SMPD3, PLEKHH1, TEP1, SCNN1A, SLC17A4, GBA2, RP11-903H12.5, MYO15B, ERGIC1, TOX3, MST1R, ITPR3,
MALL, FHDC1, PPP1R13B, CEACAM5, PHYKPL, PITPNM3, RAB5B, MAPK13, APPL2, HGSNAT, OPTN, DTX4, IL22RA1, WASHC2C, SMURF1, ARHGEF11, SH3D19, TSPAN3, SYTL4, GABRE, PLXNA2, CTDSP2, ACVR1B, FAM114A1, LASP1,
PAQR8, MISP, HECTD3, PRSS12, CORO2A, CDX1, SH3PXD2A, DOP1B, TMEM131, CLSTN1, MMP15, AOC1, CNNM4, BEND7, TFCP2L1, ABO, JOSD1, FER1L6, MARVELD3, OPLAH, SEPHS2, ZSWIM8, MYO18A, GRAMD2B, RP11-77K12.7,
GUCY2C, TMEM44, TMEM37, EPHA10, PLXNB2, AGPAT3, SPACA4, ATP1A1, CDH1, CDHR2, PTPN9, CLMN, NIPAL2, B4GALNT3, LIPH, RAVER2, SERPINB6, FZD5, ASAP2, SPPL2A, SLC35D2, MUC13, SEPTIN8, MYO1D, VILL,
MMP24OS, SLC35D1, RGP1, ABCC6, SLC44A4, IGSF9, ARHGAP17, LLGL2, MAVS, USH1C, GALNT12, ALS2CL, CPNE2, SGK2, WSB2, CLIC5, SLC25A34, PLEKHG6, GNA11, AHCYL2, SLC35B3, TTC22, B3GALT5, DYNC1LI2, PIK3C2B,
CDC42BPG, BDKRB2, MLXIP, NFATC2IP, SPATS2L, LYPD8, PLXNB1, GTPBP2, EXOC3L4, MT-CYB, RBM47, GAK, B4GALT4, PC, WNK4, PPARD, SLC25A23, CCNYL1, CAPN15, HHLA2, CAMTA2, SACK1E, TMEM94, MYBPC1, BICDL2,
PPP2CB, TMEM184A, MAPK3, SPIRE2, SNX19, HOOK2, BAIAP2L2, INSR, ELF4, SLC6A7, NEURL1B, GRAMD4, C1orf115, CANT1, PACSIN2, CHST5, HSD17B2, WASHC2A, PCGF3, SLC12A7, FNIP2, EEF2K, IHH, MOB3B, NRBP2,
CHMP4B, ST14, PINK1, R3HDM2, PAG1, LMO7, HEPH, DGAT1, RALGPS1, LRRC66, CYP2B6, MCU, VPS26C, LRP10, TRPM4, KALRN, MUC12, PTPRF, NAA60, ABHD17C, TMPRSS2, LRP5, LEPROT, CC2D1B, IL13RA1,
KCNK5, DENND1A, PGAP6, TP53I3, NEO1, MLPH, ANXA11, PTPN3, INAVA, RAC1, RIPK3, LRRC1, TACC2, EEIG1, GLTP, SULT1A4, ZMIZ1, ANKH, ARHGEF16, PADI2, RP13-104F24.1, GNAQ, LRRFIP2, CACFD1, MYO1C,
AKAP1, SSUH2, ERMAP, KLF3, TMEM253, PROB1, RRBP1, NEDD4L, ATP2A2, CAMSAP3, GOLM1, DAGLA, LUZP1, PTPRK, CAPN8, NT5C2, SPINT1, RREB1, CTTNBP2NL, CTNNA1, TMCC3, OR2S1P, DAPK2, NCK2
